Organism: Caenorhabditis elegans
Source: Alliance of Genome Resources disease annotations
Evidence codes: IEA electronic annotation

Associated genes (1):
- sli-1 (E3 ubiquitin-protein ligase CBL): implicated via orthology, IEA based on CBLB (Hsa)

Disease: infantile onset multisystem autoimmune disease 3
An infantile onset multisystem autoimmune disease characterized by the onset of various systemic autoimmune manifestations in the first months or years of life that has material basis in homozygous mutation in the CBLB gene on chromosome 3q13.
Identifier: DOID:0061162
Synonyms: ADMIO3; CBLB deficiency
Parent terms: is a autosomal recessive disease; is a infantile onset multisystem autoimmune disease
